Decreased Susceptibility To Orthomyxoviridae Infection MP:0020947
Mus musculus, Enrichr library MGI Mammalian Phenotype Level 4 2024

Set type: genes associated with a phenotype
Resource: http://www.informatics.jax.org/

Genes (10):
- Tlr4 (toll-like receptor 4)
- CCL18
- Ncf1 (neutrophil cytosolic factor 1)
- Wfdc1 (WAP four-disulfide core domain 1)
- Igdcc4 (immunoglobulin superfamily, DCC subclass, member 4)
- Lsm3 (LSM3 homolog, U6 small nuclear RNA and mRNA degradation associated)
- Padi4 (peptidyl arginine deiminase, type IV)
- Tmprss2 (transmembrane protease, serine 2)
- Ticam1 (TIR domain containing adaptor molecule 1)
- Havcr2 (hepatitis A virus cellular receptor 2)
